# catenin complex

Organism: Rattus norvegicus
Source: Gene Ontology annotations
Aspect: cellular component
Evidence codes: IBA biological aspect of ancestor; IEA electronic annotation; ISO sequence orthology; ISS sequence or structural similarity

Complex of peripheral cytoplasmic proteins (alpha-, beta- and gamma-catenin) that interact with the cytoplasmic region of uvomorulin/E-cadherin to connect it to the actin cytoskeleton.

Genes annotated directly (8):
- Apc (APC regulator of WNT signaling pathway): part of, IBA; ISO
- Apc2 (APC regulator of WNT signaling pathway 2): part of, ISO
- Cdh1 (cadherin 1): part of, IBA; IEA; ISO
- Cdh2 (cadherin 2): part of, IBA; ISO
- Ctnna1 (catenin alpha 1): part of, IBA; IEA; ISO
- Ctnnb1 (catenin beta 1): part of, ISS; IBA; ISO
- Ctnnd1 (catenin delta 1): part of, ISO
- Jup (junction plakoglobin): part of, IBA; ISO

Genes annotated directly: part of, IBA (17):
- Cdh10 (cadherin 10)
- Cdh11 (cadherin 11)
- Cdh12 (cadherin 12)
- Cdh13 (cadherin 13)
- Cdh15 (cadherin 15)
- Cdh17 (cadherin 17)
- Cdh18 (cadherin 18)
- Cdh20 (cadherin 20)
- Cdh22 (cadherin 22)
- Cdh24 (cadherin 24)
- Cdh6 (cadherin 6)
- Cdh7 (cadherin 7)
- Cdh8 (cadherin 8)
- Cdh9 (cadherin 9)
- Ctnna2 (catenin alpha 2)
- Dchs1 (dachsous cadherin-related 1)
- Vinac1 (vinculin/alpha-catenin family member 1)

Identifier: GO:0016342
Parent terms: is a plasma membrane protein complex; part of extrinsic component of plasma membrane
